# positive regulation of ruffle assembly

Organism: Rattus norvegicus
Source: Gene Ontology annotations
Aspect: biological process
Evidence codes: IBA biological aspect of ancestor; IDA direct assay; IEA electronic annotation; IMP mutant phenotype; ISO sequence orthology; ISS sequence or structural similarity

Any process that activates or increases the frequency, rate or extent of ruffle assembly.

Genes annotated directly (11):
- Cyfip1 (cytoplasmic FMR1 interacting protein 1): involved in, IMP PMID:16260607
- Def8 (differentially expressed in FDCP 8 homolog): involved in, ISS; IEA; ISO
- Eps8 (EGFR pathway substrate 8, signaling adaptor): involved in, IBA
- Eps8l1 (EPS8 signaling adaptor L1): involved in, IBA; IEA; ISO
- Fam98a (family with sequence similarity 98, member A): involved in, ISS; ISO
- Mtor (mechanistic target of rapamycin kinase): acts upstream of or within, ISO
- Ndel1 (nudE neurodevelopment protein 1-like 1): involved in, ISS; ISO
- Nlgn1 (neuroligin 1): involved in, IDA PMID:12930820
- P2ry12 (purinergic receptor P2Y12): involved in, IMP (occurs in microglial cell; part of cellular response to ATP) PMID:17299767
- Plekhm1 (pleckstrin homology and RUN domain containing M1): involved in, ISS; IEA; ISO
- Rac1 (Rac family small GTPase 1): acts upstream of or within, ISO

Genes annotated directly: involved in, ISO (5):
- Carmil2 (capping protein regulator and myosin 1 linker 2)
- Cobl (cordon-bleu WH2 repeat protein)
- Eps8l2 (EPS8 signaling adaptor L2)
- Hras (HRas proto-oncogene, GTPase)
- Pfn1 (profilin 1)

Identifier: GO:1900029
Synonyms: positive regulation of membrane ruffle formation; positive regulation of membrane ruffling; up regulation of membrane ruffle formation; up regulation of membrane ruffling
Parent terms: is a positive regulation of plasma membrane bounded cell projection assembly; is a regulation of ruffle assembly
Regulates: positively regulates ruffle assembly
